Organism: Caenorhabditis elegans
Source: WormEnrichr library Anatomy AutoRIF
Set type: genes linked to the term through PubMed papers that mention both

Genes (20):
- cyb-3 (G2/mitotic-specific cyclin-B3)
- daf-1 (Cell surface receptor daf-1)
- dsh-2 (DiSHevelled related)
- ehn-3 (Zinc finger protein ehn-3)
- ina-1 (Integrin alpha ina-1)
- let-526 (ARID domain-containing protein)
- lin-12 (lin-12/Notch intracellular domain)
- lin-17 (Frizzled-4)
- lin-26 (Transcription factor lin-26)
- mig-15 (Serine/threonine-protein kinase mig-15)
- mig-17 (Metalloprotease mig-17)
- mig-38 (Abnormal cell migration protein 38)
- nck-1 (NCK (Non-Catalytic region of tyrosine Kinase) adaptor protein family)
- pbrm-1 (Bromo domain-containing protein;HMG box domain-containing protein)
- psa-3 (Transcriptional coregulator psa-3)
- swsn-1 (SANT domain-containing protein;SWI/SNF complex subunit SMARCC2;SWIRM-assoc_1 domain-containing protein)
- swsn-4 (SWI/SNF chromatin remodeling complex core catalytic subunit swsn-4)
- tln-1 (FERM domain-containing protein;I/LWEQ domain-containing protein;Talin central domain-containing protein)
- vab-3 (Paired box protein 6 homolog)
- zen-4 (Kinesin-like protein)

Gene set: gonadal primordium
